# GOBP_ANIMAL_ORGAN_REGENERATION

Organism: Homo sapiens
Source: MSigDB 2026.2.Hs, GO biological process

animal organ regeneration

Members (46):
- ATIC (5-aminoimidazole-4-carboxamide ribonucleotide formyltransferase/IMP cyclohydrolase)
- GAS6 (growth arrest specific 6)
- TGFB1 (transforming growth factor beta 1)
- SRSF5 (serine and arginine rich splicing factor 5)
- CAD (carbamoyl-phosphate synthetase 2, aspartate transcarbamylase, and dihydroorotase)
- SERPINA10 (serpin family A member 10)
- ANGPT2 (angiopoietin 2)
- PRMT5 (protein arginine methyltransferase 5)
- CLDN1 (claudin 1)
- LPIN1 (lipin 1)
- IGF2R (insulin like growth factor 2 receptor)
- PDX1 (pancreatic and duodenal homeobox 1)
- CCND1 (cyclin D1)
- GATA1 (GATA binding protein 1)
- GLI1 (GLI family zinc finger 1)
- PTPRU (protein tyrosine phosphatase receptor type U)
- BAAT (bile acid-CoA:amino acid N-acyltransferase)
- BAK1 (BCL2 antagonist/killer 1)
- NOTCH1 (notch receptor 1)
- IL6 (interleukin 6)
- GUCD1 (guanylyl cyclase domain containing 1)
- TNF (tumor necrosis factor)
- AURKA (aurora kinase A)
- NR0B2 (nuclear receptor subfamily 0 group B member 2)
- RAP1A (RAP1A, member of RAS oncogene family)
- TAT (tyrosine aminotransferase)
- SLC22A4 (solute carrier family 22 member 4)
- CEBPB (CCAAT enhancer binding protein beta)
- PTCH1 (patched 1)
- TGFBR3 (transforming growth factor beta receptor 3)
- CCNA2 (cyclin A2)
- PCNA (proliferating cell nuclear antigen)
- CXCL12 (C-X-C motif chemokine ligand 12)
- UCP2 (uncoupling protein 2)
- SLC7A5 (solute carrier family 7 member 5)
- TOP1 (DNA topoisomerase I)
- PNPT1 (polyribonucleotide nucleotidyltransferase 1)
- CSNK2A2 (casein kinase 2 alpha 2)
- IHH (Indian hedgehog signaling molecule)
- IL10 (interleukin 10)
- GSTP1 (glutathione S-transferase pi 1)
- F7 (coagulation factor VII)
- FLT3 (fms related receptor tyrosine kinase 3)
- VTN (vitronectin)
- CPT1A (carnitine palmitoyltransferase 1A)
- CA3 (carbonic anhydrase 3)

Exact source: GO:0031100
